# oxygen transport

Organism: Candidozyma auris
Source: Gene Ontology annotations
Aspect: biological process
Evidence codes: IEA electronic annotation

The directed movement of oxygen (O2) into, out of or within a cell, or between cells, by means of some agent such as a transporter or pore.

Genes annotated directly (3):
- CJI97_001424: acts upstream of or within, IEA
- CJI97_002743: acts upstream of or within, IEA
- CJI97_005069: acts upstream of or within, IEA

Identifier: GO:0015671
Parent terms: is a gas transport
